MPO Gene-Phenotype Associations
Organism: Mus musculus (genes given as human orthologs)
Source: Harmonizome
observed phenotypes of transgenic mice collected from mouse phenotyping studies

increased mesenteric fat pad weight: CSF2, GDF15, IL1R1, LEPR, SLC30A5
  greater than average weight of the encapsulated adipose tissue associated with the mesentery (Mammalian Phenotype Ontology, MP_0009298)
abnormal immunoglobulin light chain v-j recombination: IGKC, IGLC1, POLM, PRKDC, TCF3
  any anomaly in the process by which V and J gene segments of the immunoglobulin light chain are recombined (Mammalian Phenotype Ontology, MP_0008761)
calcified aorta: ANKH, ENPP1, GALNT3, LMNA
  pathologic deposition of calcium salts in the aorta (Mammalian Phenotype Ontology, MP_0010522)
absent nasal placodes: CSK, DKK1, HHEX, OTX2, PAX6, SIX3
  absence of the paired ectodermal placodes that come to lie in the bottom of the olfactory pits as the pits are deepened by the growth of the surrounding medial and lateral nasal processes; the nasal placode gives rise to the olfactory epithelium of the nose (Mammalian Phenotype Ontology, MP_0006293)
premaxilla hypoplasia: COL2A1, DLG1, SATB2, TCOF1, ZIC3
  underdevelopment or reduced size, usually due to a reduced number of cells, in the anterior and interior portion of the maxilla (Mammalian Phenotype Ontology, MP_0004871)
cns ischemia: CAV1, CD47, GPX1, TLR2, TLR4
  inadequate blood flow to a region of the brain that may lead to cerebral infarction (Mammalian Phenotype Ontology, MP_0006080)
decreased catalase activity: MIR144, MIR451A
  reduced ability to catalyze the reaction: 2 hydrogen peroxide = O2 + 2 H2O (Mammalian Phenotype Ontology, MP_0011594)
increased oligodendrocyte progenitor number: GALC, HOXA2
  greater number of cells that differentiate into a type of glial cell in the central nervous system (Mammalian Phenotype Ontology, MP_0010892)
abnormal spleen marginal zone macrophage morphology: BCL3, IGHM, NFKB2, NKX2-3
  any structural anomaly of the cells present in the splenic marginal zone and are involved in the recognition and clearance of material, such as pathogen-derived material, from the splenic circulation (Mammalian Phenotype Ontology, MP_0008240)
abnormal purkinje cell innervation: ATP2B2, CACNG2, CBLN1, DNER, GRID2, PLCB4
  any structural anomaly of the supply of nerve fibers that connect to the Purkinje cells (Mammalian Phenotype Ontology, MP_0003894)
abnormal single cell response threshold: DAGLA, KCNH3
  any change in the value at which a stimulus first elicits a recordable response recorded in a single cell (Mammalian Phenotype Ontology, MP_0003464)
increased liver free fatty acids level: KMT2B, PLIN5
  elevated liver concentrations of the fatty acids which occur in plasma as a result of lipolysis in adipose tissue or when plasma triacyglycerols are taken into tissues (Mammalian Phenotype Ontology, MP_0010359)
abnormal lymphatic vessel endothelial cell morphology: CLEC1B, CYP26B1, PROX1, SYK
  any structural anomaly of the cells that line the lymphatic vessels (Mammalian Phenotype Ontology, MP_0010197)
short kidney papilla: CRIM1
  reduced average length of the apex of the renal pyramid that projects into a calyx (Mammalian Phenotype Ontology, MP_0011857)
abnormal duvet hair morphology: EDAR, RORA
  any structural anomaly of the fine under hair of the coat (Mammalian Phenotype Ontology, MP_0000407)
abnormal stapedial artery morphology: DLX1, DLX2, DLX5, HOXA2, PAX8, SIX1
  any structural anomaly in the small artery that passes through the ring of the stapes; while the stapedial artery is a temporary artery thought to disappear at late embryonic stage in humans, the mouse stapedial artery is complete by E13 and persists into adulthood (Mammalian Phenotype Ontology, MP_0004665)
impaired branching involved in trachea morphogenesis: FGFR2, NPAS3, RDH10
  partial or complete failure of the process in which the two main branches of the trachea is generated and organized (Mammalian Phenotype Ontology, MP_0011026)
small pupils: FOXE3, MAF
  smaller than normal size of the central circular aperture of the iris through which light rays enter the eye (Mammalian Phenotype Ontology, MP_0001320)
abnormal hepatic cord morphology: ARF6, FOXM1, FOXP3, NOTCH1, PILRA
  any structural anomaly of the three-dimensional arrangement formed by plates of hepatocytes, usually one cell thick, that radiates from the center of the liver lobule; hepatic laminae are highly branched, irregular structures bordered by endothelial lined vascular spaces called hepatic sinusoids (Mammalian Phenotype Ontology, MP_0012246)
decreased ductal branching in the coagulating gland: HOXA10, NKX3-1
  fewer branches and distal tips of the vesicles of the coagulating gland (Mammalian Phenotype Ontology, MP_0000665)
abnormal aorta tunica intima morphology: FBN1, S1PR1
  any structural anomaly of the innermost layer of the aorta, containing the endothelium and an inner elastic membrane (Mammalian Phenotype Ontology, MP_0009872)
increased hemangioblast number: FLT1
  increased number of the pluripotent precursor cells in the yolk sac that can give rise to mesenchymal cells including erythrocytes and endothelial cells; hemangioblasts are the progenitors that form the blood islands (Mammalian Phenotype Ontology, MP_0012717)
ear telangiectases: ENG
  vascular lesion formed by dilation of a group of small blood vessels in the ear (Mammalian Phenotype Ontology, MP_0004176)
abnormal purkinje cell differentiation: ATP2B2, GPR37L1, NR1D1, RORA, SKOR2
  atypical production of or inability to produce the neurons located at the interface of the molecular and internal granule layers of the cerebellar cortex (Mammalian Phenotype Ontology, MP_0008579)
abnormal vertebral artery morphology: HOXD3
  any structural anomaly of the first branch of the left and right subclavian arteries that merge to form the single midline basilar artery; branches of the vertebral arteries supply the musculature of the neck (Mammalian Phenotype Ontology, MP_0011513)
salt-resistant hypertension: GUCA2B, NPR1, PRKG1
  sustained high blood pressure that is maintained regardless of the amount of salt consumed in the diet (Mammalian Phenotype Ontology, MP_0004216)
abnormal central medial nucleus morphology: ARX
  any structural anomaly of a small cell group in the interthalamic adhesion of the thalamus that occupy the midline region of the internal medullary lamina, between the left and right paracentral nuclei (Mammalian Phenotype Ontology, MP_0008929)
abnormal right bundle morphology: TBX5
  any structural anomaly of the right branch of the atrioventricular bundle that separates just below the bundle of His, descends the septal wall of the right ventricle and connects to the terminal Purkinje fibers (Mammalian Phenotype Ontology, MP_0010567)
abnormal eye muscle development: MYF5, PITX2
  malformation or arrest of differentiation of the muscles of the eye (Mammalian Phenotype Ontology, MP_0003818)
trachea stenosis: CACNA1H, FSTL1, GLI2, HOXA5
